amino acid transmembrane transport (GO:0003333)
Caenorhabditis elegans, WormEnrichr library GO Biological Process 2018

Set type: genes annotated to a Gene Ontology biological process

Genes (26):
aat-1, aat-2, aat-3, aat-4, aat-5, aat-6, aat-7, aat-8, aat-9, atgp-1, atgp-2, F13H10.3, F21D12.3, R02F2.8, skat-1, slc-36.1, slc-36.2, slc-36.3, slc-36.4, slc-36.5, unc-47, Y18D10A.23, Y32F6A.4, Y4C6B.2, Y51F10.4,
Y59H11AR.4
